Gene list: tubular atrophy
Species: Homo sapiens
Database: Harmonizome dataset HPO Gene-Disease Associations
Description: The presence of renal tubules with thick redundant basement membranes, or a reduction of greater than 50% in tubular diameter compared to surrounding non-atrophic tubules. (Human Phenotype Ontology, HP_0000092)
Link: http://compbio.charite.de/hpoweb/showterm?id=HP:0000092
Set type: phenotype
Association: gene-phenotype associations by mapping disease genes to disease phenotypes
Measurement: association by data aggregation

Genes (13):
TMEM67, MUC1, REN, GLIS2, CLCN5, UMOD, CEP83, NPHS1, NPHP3, XPNPEP3, NPHP1, MYO1E, NPHP4
